GO term: symbiont-mediated killing of host cell
Species: Pseudomonas aeruginosa PAO1
Database: Gene Ontology annotations
Description: A process mediated by a symbiont that results in the death of a cell in the host organism. The host is defined as the larger of the organisms involved in a symbiotic interaction.
Identifier: GO:0001907
Synonyms: killing by symbiont of host cells
Parent terms: is a killing of cells of another organism; is a biological process involved in interaction with host
Child terms with annotated genes: symbiont-mediated cytolysis of host cell (1)
Aspect: biological process
Evidence codes: EXP inferred from experiment

Genes annotated directly (1):
- eta: involved in, EXP PMID:11123917; EXP PMID:16406634

Further genes annotated to more specific terms (1):
- PA0122 (hypothetical protein)
